# Wilms' tumor

Organism: Homo sapiens
Source: Enrichr library Rare Diseases AutoRIF ARCHS4 Predictions
Set type: genes associated with a disease
Resource: https://amp.pharm.mssm.edu/geneshot/

Genes (200):
ABCC1, ABL1, ACIN1, ACTN4, AKT1, ANAPC2, ANKRD52, AP1B1, AP3D1, APH1A, ARFGAP1, ARHGEF11, ARHGEF2, ASXL1, ATP13A1, ATXN1L, ATXN2L, ATXN7L3, BAG6, BAZ2A, BLTP2, BRD2, CABIN1, CAD, CALR,
CAPN15, CARM1, CCAR2, CCDC71, CHD4, CHERP, CHMP4B, CHPF2, CIC, CLASRP, CLCN7, CLUH, CMTR1, CNOT1, CNOT3, CPSF1, CPSF7, CSNK1G2, DAZAP1, DCAF15, DDX42, DHX37, DHX38, DIDO1, DNM2,
DOT1L, EEF2, EIF3B, EIF4G1, ELF4, ERF, FAM120A, FBRS, FBXL19, FLII, FUS, GAA, GAK, GANAB, GATAD2A, GCN1, GNB2, GTF3C1, HCFC1, HDGF, HDLBP, HIRA, HNRNPL, HNRNPU, HNRNPUL1,
HTT, HUWE1, ILF3, INCENP, INPPL1, INTS1, ISY1-RAB43, KDM2A, KDM3B, KDM5C, KHNYN, KHSRP, KIFC1, KLF16, KMT2B, LARP1, LASP1, LENG8, LMNB1, LMNB2, LONP1, LRRC59, MAPKAPK2, MAZ, MCM3AP,
MLEC, MOGS, MYBBP1A, MYH9, MYO9B, NACC1, NCOR2, NDOR1, NELFB, NFE2L1, NOP9, NPLOC4, NUCB1, NUMA1, NUP153, NUP210, OGFR, PACSIN2, PBX2, PCNX3, PES1, PHRF1, PIEZO1, PLXNB2, POLR2A,
POM121, PPP1R12C, PPP6R1, PRKCSH, PRPF19, PRPF8, PRR12, PRRC2A, PSMD3, PTBP1, PTPN23, RAB35, RAD23B, RAPGEF1, RAVER1, RCC2, REXO1, RNF40, RPTOR, RRBP1, SART1, SBF1, SBNO2, SCAF1, SDF4,
SEC16A, SEC61A1, SENP3, SEPTIN9, SETD1A, SF1, SF3A2, SFPQ, SLC38A10, SLC39A7, SLC4A2, SMARCD1, SMG5, SMPD4, SNRNP200, SNRNP70, SRCAP, SRRM2, SRRT, STRN4, SUPT6H, SYMPK, SZRD1, TAF15, TAOK2,
TATDN2, TCF20, TGOLN2, TLN1, TMEM259, TRAF7, TRAPPC10, TRIM25, TRIM28, TRRAP, TTYH3, U2AF2, UBP1, UBR4, UBTF, UPF1, USP19, VARS1, WDR1, WDR81, XAB2, ZC3H7B, ZDHHC5, ZNF592, ZNF865
